# normal protein autophosphorylation during vegetative growth

Organism: Schizosaccharomyces pombe
Source: PomBase single-locus phenotype annotations

A cellular process phenotype observed in the vegetative growth phase of the life cycle in which the autophosphorylation of one or more specific proteins, or of specific protein sites, is normal (i.e. indistinguishable from wild type). Protein autophosphorylation is the phosphorylation by a protein of one or more of its own amino acid residues, or residues on an identical protein.

Genes whose perturbation gives this phenotype (4):
- cds1 (replication checkpoint kinase cds1): cds1-T324V (amino_acid_mutation, Not assayed or wild type, Enzyme assay data) PMID:19357077; cds1-T324V,S378A,S379A (amino_acid_mutation, Not assayed or wild type, Enzyme assay data) PMID:19357077
- cpc2 (40S ribosomal protein RACK1): cpc2-R36D,K38E (amino_acid_mutation, Not assayed or wild type, Western blot assay) PMID:23671279
- mor2 (morphogenesis protein Mor2): mor2-786 (nucleotide_mutation, Not assayed or wild type, western blot used in manual assertion) PMID:16096637
- orb6 (serine/threonine protein kinase Orb6): orb6-25 (unknown, Not assayed or wild type, western blot used in manual assertion) PMID:16096637

Identifier: FYPO:0003076
Parent terms: is a normal protein modification during vegetative growth
